PD129259
Homo sapiens, Probes & Drugs

Targets (4):
- HRH1 (histamine receptor H1): biochemical pActivity 8.11; cellular pActivity 8.12
- HRH2 (histamine receptor H2): cellular pActivity 5.06
- HRH3 (histamine receptor H3): cellular pActivity 5.04
- HRH4 (histamine receptor H4): cellular pActivity 7.65
